Organism: Drosophila melanogaster
Source: Gene Ontology annotations
Aspect: biological process
Evidence codes: IBA biological aspect of ancestor; IDA direct assay; IEA electronic annotation

Genes annotated directly (1):
- GMF (Glia maturation factor): involved in, IDA PMID:25308079; IEA; IBA

GO term: actin filament debranching
An actin filament severing process that results in the removal of actin filament branches specifically at the branch points.
Identifier: GO:0071846
Parent terms: is a actin filament severing
